Disease: psoriasis 13
Species: Homo sapiens
Database: Alliance of Genome Resources disease annotations
Description: A psoriasis that has material basis in variation in the TRAF3IP2 gene on chromosome 6q21.
Identifier: DOID:0111287
Synonyms: psoriasis 13, susceptibility to; Psoriasis Susceptibility 13; PSORS13
Parent terms: is a psoriasis
Evidence codes: IAGP association of genotype and phenotype

Associated genes (1):
- TRAF3IP2 (TRAF3 interacting protein 2): implicated, IAGP
